Organism: Mus musculus
Source: MSigDB 2026.2.Mm, Mammalian Phenotype Ontology

Members (18):
- Mrap2 (melanocortin 2 receptor accessory protein 2)
- P2rx7 (purinergic receptor P2X, ligand-gated ion channel, 7)
- Ubb (ubiquitin B)
- Rcan2 (regulator of calcineurin 2)
- Magel2 (MAGE family member L2)
- Prlh (prolactin releasing hormone)
- Mc3r (melanocortin 3 receptor)
- Galp (galanin-like peptide)
- Camkk2 (calcium/calmodulin-dependent protein kinase kinase 2, beta)
- Alkal2 (ALK and LTK ligand 2)
- Gpr39 (G protein-coupled receptor 39)
- Rxfp4 (relaxin family peptide receptor 4)
- C1ql4 (complement component 1, q subcomponent-like 4)
- Oxt (oxytocin)
- Ccdc198 (coiled-coil domain containing 198)
- Npy1r (neuropeptide Y receptor Y1)
- Gucy2c (guanylate cyclase 2c)
- Nmur2 (neuromedin U receptor 2)

Set: MP_ABNORMAL_COMPENSATORY_FEEDING_AMOUNT
anomaly in the amount of food consumed after a period of fasting
Exact source: MP:0011956
